MIR4435-2HG (Homo sapiens): relations recorded in curated interaction databases

MIR4435-2HG interacts with BANP (BioGRID) [PMID 25416956]; HSD17B14 (BioGRID) [PMID 25416956].